Organism: Homo sapiens
Source: DISEASES (Jensen lab), knowledge channel; confidence from 1 to 5

Genes annotated directly (5):
- APOE (apolipoprotein E): confidence 4, AmyCo | confidence 5, MedlinePlus
- CLU (clusterin): confidence 4, AmyCo
- DIABLO (diablo IAP-binding mitochondrial protein): confidence 4, UniProtKB-KW | confidence 5, MedlinePlus
- LTF (lactotransferrin): confidence 4, AmyCo
- TGFBI (transforming growth factor beta induced): confidence 4, AmyCo | confidence 5, MedlinePlus

Genes annotated directly: confidence 5, MedlinePlus | confidence 4, UniProtKB-KW (189):
CFH, CX3CR1, GJB6, GJB2, SLC26A4, TMC1, MFRP, ELMOD3, TRIOBP, GPR179, GRHL2, GUCY2D, NARS2, TTC8, DNA2, RBP3, USH1C, CNNM4, MYH9, ELOVL4, RD3, ESRRB, GUCA1B, ADAM9, PCARE,
HGF, TRPM1, PRPH2, ZNF513, SAG, TMPRSS3, ESPN, MYO7A, NR2E3, ABCA4, GJB3, GUCA1A, POU3F4, TWNK, CLRN1, KCNV2, WHRN, TK2, RAB3GAP1, SERPINB6, BDP1, C3, RP2, KLHL7, RHO,
PITPNM3, PRPF8, IMPDH1, RPE65, RDH12, OSBPL2, TSPEAR, PDE6G, MARVELD2, RIPOR2, GRXCR1, RIMS1, TULP1, MYO6, PRPF3, OTOG, MERTK, SLC17A8, RAB28, CRX, ADCY1, ARMS2, LRAT, RNASEH1, P2RX2,
KCNQ4, ROM1, CST3, C9, PCDH15, RAX2, KCNJ13, RDX, NMNAT1, PJVK, LHFPL5, IDH3B, CCDC50, CNGA1, MYH14, ACTG1, PNPT1, PTPRQ, RRM2B, KARS1, AIPL1, SMPX, ILDR1, USP45, TNC,
RGR, COL4A6, WDR19, TMEM132E, C2, ZNF408, POLG2, HOMER2, SNRNP200, MYO15A, RPGR, SYNE4, TECTA, TMIE, CEACAM16, ERCC6, POU4F3, TBC1D24, LRTOMT, FAM161A, MET, DRAM2, CIB2, CEP290, SEMA4A,
NRL, COCH, EYA4, CRYM, FBLN5, PRPF31, CFI, CABP2, CDH23, CACNA1F, LOXHD1, MT-CO1, CRB1, BEST1, CDHR1, DCDC2, COL11A2, UNC119, HTRA1, PDE6B, OPA3, MSRB3, WFS1, DIAPH1, SPATA7,
USH2A, IMPG2, CNGA3, TTLL5, RP9, EYS, GDF6, HMCN1, STRC, OTOF, CA4, CNGB1, GRXCR2, SLC24A1, PROM1, CFB, GRM6, PRPS1, LRIT3, IQCB1, RPGRIP1, POC1B, RP1, TOPORS, EPS8,
TPRN, CNGB3, PDE6A, GSDME, SLC25A4, CLIC5, LCA5, CLDN14, OTOGL, POLG, SLC26A5, OTOA, PRCD, MYO3A

Genes annotated directly: confidence 4, UniProtKB-KW (222):
ARHGEF18-2, RRM1, MAK, RECQL4, MED27, CEP78, BBS2, GLS, PPP2R3C, CLRN2, PISD, POMGNT1, LOC102724652, TRPM3, PANK4, MAF, HKDC1, CYP27A1, EBP, INPP5K, SIPA1L3, HSF4, EFEMP1, OPTN, SLC7A14,
GPATCH3, ERCC1, DMXL2, CRYBB3, VIM, PDZD7, HYCC1, TBK1, CRYAB, FOXE3, COL11A1, PHYH, IMPG1, MYO1F, KIF3B, AGPS, GNB3, CRYGC, AGK, CEP250, NOP10, CRYBA1, GFER, MT-CYB, CLDN9,
ABHD5, WBP2, RP1L1, SIX6, ESRP1, KCNA4, GREB1L, SLC16A12, MSMO1, WDR36, FAR1, ASB10, TMEM43, NPHP1, PI4KB, FTL, USH1G, GRAP, IDH3A, MVK, NPHP4, CRB2, COL18A1, NUP188, DNMBP,
SMG8, ADGRV1, ATOH1, ABHD12, AGBL5, HARS1, CLPB, DMPK, CRYAA, DIAPH3, VPS4A, LIM2, TYMP, MINAR2, CTDP1, GALK1, PCYT1A, COPB1, STX4, VCAN, THOC1, PNPLA6, PRPF6, LMX1A, AHR,
VWA8, LOXL1, IFT172, CRYBA2, DHX38, ARSG, CRYBA4, PLS1, FYCO1, GCNT2, CD164, IARS2, TMEM216, CRYGS, PPIP5K2, MIP, GPR156, MYOC, NEK2, LSS, BFSP1, RDH11, PRPF4, GRK1, PITX3,
TKFC, PKHD1L1, MT-ATP6, USP48, HK1, CDC14A, LONP1, SLC12A2, FLVCR1, NLRP3, TLR4, PIK3C2A, REST, OCRL, S1PR2, CRYBB1, TBL1Y, AFG2B, TRRAP, EPHA10, TMCO1, ARHGEF18, PSMC3, ROR1, GAB1,
DHDDS, KIAA1549, EPG5, SDCCAG8, NHS, DKC1, ATP2B2, MAP1B, GJA1, TRNT1, HGSNAT, CLCC1, KITLG, GALT, LEMD2, RAB3GAP2, CYP1B1, MPZL2, EPS8L2, TDRD7, CRYGD, GJA8, PEX7, CRYGB, OFD1,
SCAPER, ARL6, TRMU, EPHA2, SLC4A4, BFSP2, TLCD3B, LTBP2, VSX2, SLC33A1, MGME1, HMX1, SLC2A1, CHMP4B, SAMD11, SCD5, ERCC2, TOP3A, EXOSC2, ARL2, CRYBB2, GAS2, COL2A1, CFAP418, GNPAT,
DGUOK, REEP6, GJA3, MCM2, SIX1, NYX, GNAT1, SRD5A3, SPNS2, UNC45B, PDE1C, ABCC1, NTF4, TEK, IFT54, TMEM67, TMTC4, ATP11A, IFT140, ALMS1, TUBB4B, SLC44A4

Genes annotated directly: confidence 5, MedlinePlus (97):
AADAC, ADAMTSL4, AFG3L2, AGBL1, ARR3, ASPM, ATF6, ATP1B1, BSND, CABP4, CACNA2D4, CAST, CERKL, CETP, CFAP410, CFHR1, CFHR2, CFHR3, CFHR4, CFHR5, CHM, CHN1, COL10A1, COL4A3, COL4A4,
COL5A1, COL8A1, COL8A2, CTNNB1, CYP4V2, DCN, DOCK9, DSPP, F13B, FBN1, FILIP1L, FNDC3B, FOXO1, FRK, FRMD7, FSCN2, FZD4, GIPC3, GNAT2, GPSM2, hsa-miR-96-5p, IL1A, IL1RN, KANK4, KIF11,
KRT12, KRT3, LAMC1, LIPC, LOX, LRP5, LRPAP1, MAFB, MAP2, MIR184, MT-RNR1, MT-TI, MT-TL1, MT-TS1, MT-TS2, MYCN, NDP, OAT, OPA1, OPN1LW, OPN1MW, OPN1SW, P4HA2, PAX6, PDE6C,
PDE6H, PRIMPOL, PRSS56, RB1, RGS9, RGS9BP, RLBP1, RS1, SCO2, SLC39A5, SLC4A11, SPG7, TCF4, TIMP3, TJP2, TNFRSF10A, TSPAN12, VSX1, WNT10A, ZEB1, ZNF469, ZNF644

Term: ICD10:H
